microRNA set: Apoptosis
Species: Gallus gallus
Database: miEAA, KEGG mature

microRNAs (3):
gga-miR-130a-3p, gga-miR-16-5p, gga-miR-2131-5p
